# MNGIE (Mitochondrial Neurogastrointestinal Encephalopathy)

Organism: Homo sapiens
Source: PathWhiz, Enrichment Map gene sets

Genes (23):
- DHODH (dihydroorotate dehydrogenase (quinone))
- CANT1 (calcium activated nucleotidase 1)
- GDA (guanine deaminase)
- DPYS (dihydropyrimidinase)
- TK1 (thymidine kinase 1)
- DCTD (dCMP deaminase)
- DPYD (dihydropyrimidine dehydrogenase)
- DUT (deoxyuridine triphosphatase)
- NME6 (NME/NM23 nucleoside diphosphate kinase 6)
- TYMP (thymidine phosphorylase)
- RRM2B (ribonucleotide reductase regulatory TP53 inducible subunit M2B)
- CMPK2 (cytidine/uridine monophosphate kinase 2)
- ITPA (inosine triphosphatase)
- RRM2 (ribonucleotide reductase regulatory subunit M2)
- AK3 (adenylate kinase 3)
- UPP2 (uridine phosphorylase 2)
- NT5C2 (5'-nucleotidase, cytosolic II)
- CDA (cytidine deaminase)
- CAD (carbamoyl-phosphate synthetase 2, aspartate transcarbamylase, and dihydroorotase)
- CTPS1 (CTP synthase 1)
- UCKL1 (uridine-cytidine kinase 1 like 1)
- TYMS (thymidylate synthetase)
- UPB1 (beta-ureidopropionase 1)

Identifier: PW000190
